Organism: Homo sapiens
Source: Comparative Toxicogenomics Database

Marker or mechanism genes (23):
- VKORC1 (vitamin K epoxide reductase complex subunit 1): PMID 16549638
- MTHFR (methylenetetrahydrofolate reductase): PMID 16792904
- CD36 (CD36 molecule (CD36 blood group)): OMIM 610938
- MRAS (muscle RAS oncogene homolog): PMID 28869590
- CCDC92 (coiled-coil domain containing 92): PMID 28869590
- MACO1 (macoilin 1): PMID 19060911
- LDLR (low density lipoprotein receptor): PMID 9430375
- ZC3HC1 (zinc finger C3HC-type containing 1): PMID 28869590
- DNAH11 (dynein axonemal heavy chain 11): PMID 19060911
- CX3CR1 (C-X3-C motif chemokine receptor 1): OMIM 607339
- MIR17HG (miR-17-92a-1 cluster host gene): PMID 28869590
- HNF1A (HNF1 homeobox A): PMID 28869590
- MMP3 (matrix metallopeptidase 3): OMIM 614466
- LPA (lipoprotein(a)): PMID 10484779
- PLA2G7 (phospholipase A2 group VII): PMID 21356620
- APOB (apolipoprotein B): PMID 17658632
- IRS1 (insulin receptor substrate 1): PMID 28869590
- PON1 (paraoxonase 1): PMID 16353344, 16882531
- APOE (apolipoprotein E): PMID 10736278
- TCF7L2 (transcription factor 7 like 2): PMID 28869590
- ABCG5 (ATP binding cassette subfamily G member 5): PMID 19060911
- ACE (angiotensin I converting enzyme): PMID 8170965
- ESR2 (estrogen receptor 2): PMID 17367797

Therapeutic target genes (1):
- PLAU (plasminogen activator, urokinase): PMID 1730212, 9181759

Disease: Coronary Disease
Identifier: MESH:D003327
